Gene set: SOX15
Species: Homo sapiens
Database: Harmonizome dataset Pathway Commons Protein-Protein Interactions
Description: SRY (sex determining region Y)-box 15. This gene encodes a member of the SOX (SRY-related HMG-box) family of transcription factors involved in the regulation of embryonic development and in the determination of the cell fate. The encoded protein may act as a transcriptional regulator after forming a protein complex with other proteins. [provided by RefSeq, Jul 2008] (NCBI Entrez Gene Database, 6665)
Link: http://www.ncbi.nlm.nih.gov/gene/6665
Set type: interacting protein
Association: protein-protein associations from low-throughput or high-throughput protein-protein interaction data
Measurement: association by data aggregation

Genes (596):
ACLY, ACOT9, AGBL1, AHNAK, AIFM1, AIMP1, AIMP2, AKAP1, AKAP8, ALYREF, ANXA2, API5, APOBEC3C, ASCC3, ASPH, ATAD3A, ATP5F1A, ATP5F1C, ATP5F1D, ATP5PB, ATP5PD, ATP5PO, ATXN2L, AUH, BANF1,
BCAS2, BCLAF1, BMS1, BUD23, BUD31, BYSL, C19orf53, C1QBP, CALR, CAMK2G, CAPRIN1, CAVIN1, CAVIN3, CCAR1, CCDC86, CCDC88C, CCT2, CCT3, CCT4, CCT5, CCT6A, CCT7, CCT8, CDC42, CDC5L,
CDK2AP1, CELF1, CHCHD1, CHD3, CHERP, CHLSN, CHTF18, CIRBP, CKAP4, CKAP5, CNBP, CNP, COL17A1, COLGALT1, CPSF1, CPSF2, CPSF6, CPSF7, CPT1A, CRYBG1, CSDE1, CSTF1, CSTF2, CSTF3, CTCF,
CTNND1, CWF19L2, DAP3, DARS1, DARS2, DAZAP1, DBR1, DDB1, DDB2, DDOST, DDRGK1, DDX1, DDX17, DDX18, DDX21, DDX23, DDX27, DDX28, DDX3X, DDX46, DDX47, DDX5, DDX50, DDX54, DDX56,
DDX6, DHCR24, DHX15, DHX16, DHX9, DIS3, DKC1, DNAJC13, DNAJC9, DPY30, DRG1, EEF1B2, EEF1D, EEF1E1, EEF1G, EFTUD2, EHHADH, EIF2S1, EIF2S2, EIF2S3, EIF3A, EIF3B, EIF3C, EIF3D, EIF3E,
EIF3F, EIF3G, EIF3H, EIF3I, EIF3K, EIF3L, EIF3M, EIF4B, EIF4G1, EIF4H, ELAVL1, EMG1, ENO1, EPB41L1, EPRS1, ERH, ESF1, ESYT1, ESYT2, EWSR1, EXOSC4, EXOSC5, EXOSC6, FAM120A, FAR1,
FASTKD2, FBL, FGFBP1, FIP1L1, FMR1, FUBP1, FUBP3, FUS, FXR1, G3BP1, G3BP2, GEMIN5, GNL2, GNL3, GPATCH4, GRSF1, GRWD1, GTF2I, GTF3C1, GTF3C2, GTF3C4, GTF3C5, GTPBP10, GVINP1, H1-0,
H1-1, H1-10, H1-2, H1-3, H1-4, H1-5, H2BC1, H4C6, HACD3, HADHA, HADHB, HARS2, HDLBP, HEXIM1, HMGA1, HMGB1, HMGB2, HMGB3, HNRNPA0, HNRNPA1, HNRNPA2B1, HNRNPA3, HNRNPAB, HNRNPC, HNRNPD,
HNRNPDL, HNRNPF, HNRNPH1, HNRNPH3, HNRNPK, HNRNPL, HNRNPM, HNRNPR, HNRNPU, HNRNPUL2, HOXB9, HP1BP3, HPSE, HSD17B4, HSPA1B, HSPA8, HSPA9, HTATSF1, IARS1, IFI16, IGF2BP2, IGF2BP3, ILF2, ILF3, IMP3,
IMPDH2, IQGAP1, KARS1, KCTD12, KHDRBS1, KHSRP, KPNA2, KPNB1, LAD1, LAMA5, LARP1, LARP4, LARS1, LDHA, LDHB, LIG3, LIN7C, LLGL2, LRPPRC, LRRC59, LSG1, LSM14A, LSM2, LSM3, LSM6,
LSM7, LYAR, MAGT1, MAP4, MARCKS, MARK2, MARS1, MATR3, MCM3, MCM4, MCM5, ME2, MED1, MGME1, MICU1, MICU2, MOGS, MPG, MPHOSPH10, MRM1, MRPL11, MRPL12, MRPL15, MRPL16, MRPL18,
MRPL40, MRPL41, MRPL48, MRPL9, MRPS11, MRPS12, MRPS14, MRPS15, MRPS16, MRPS17, MRPS18B, MRPS18C, MRPS2, MRPS23, MRPS26, MRPS27, MRPS28, MRPS31, MRPS34, MRPS35, MRPS7, MRPS9, MSH2, MSH3, MTDH,
MTFMT, MTHFD1, MTREX, MYBBP1A, NAA38, NAP1L1, NARS1, NARS2, NAT10, NCAPD3, NELFB, NELFE, NIPSNAP1, NOA1, NOC2L, NOC3L, NOC4L, NOLC1, NOM1, NONO, NOP14, NOP16, NOP53, NOP56, NOP9,
NPM1, NSUN2, NUCLEOLIN, NUDT21, NUFIP2, NUSAP1, NXF1, PABPC1, PABPN1, PARP1, PCBP1, PCBP2, PES1, PHF5A, PKP3, PLCD3, PLEC, PLK1, PLOD3, PLRG1, PNO1, PNPLA6, POLB, POLD1, POLD3,
POLDIP3, POLG, POLR1A, POLR1C, POLR1G, POLR2A, POLR2B, POLR2C, POLR2D, POLR2E, POLR2H, POLR2I, POLR3A, POLR3C, POLRMT, POP1, PPIG, PPIL4, PPP1CA, PPP1R10, PRKDC, PRMT1, PRPF19, PRPF3, PRPF31,
PRPF4, PRPF6, PRPF8, PRRC2C, PSPC1, PTBP1, PTBP3, PTCD3, PTRH2, PUF60, PUM3, PUS1, PYCR3, QARS, RANBP2, RARS1, RARS2, RBBP4, RBM14, RBM15, RBM17, RBM19, RBM26, RBM27, RBM3,
RBM39, RBM4, RBM42, RBMX, RECQL, RFC1, RFC2, RFC4, RNASEH1, RPA1, RPA2, RPL10, RPL15, RPL17, RPL18, RPL19, RPL21, RPL22, RPL23, RPL23A, RPL24, RPL26, RPL26L1, RPL27, RPL27A,
RPL3, RPL31, RPL32, RPL35, RPL36, RPL36A, RPL37, RPL38, RPL4, RPL5, RPL6, RPL7, RPL7A, RPL8, RPLP1, RPLP2, RPN1, RPP38, RPS10, RPS11, RPS12, RPS13, RPS14, RPS15, RPS15A,
RPS17, RPS18, RPS2, RPS23, RPS24, RPS25, RPS26, RPS27, RPS28, RPS29, RPS3, RPS3A, RPS4X, RPS6, RPS7, RPS8, RPS9, RPSA, RRP12, RRS1, RSL1D1, RTCA, RTCB, RTRAF, S100A10,
SAFB2, SART1, SDAD1, SEPTIN2, SEPTIN7, SEPTIN9, SERBP1, SET, SF3A1, SF3A2, SF3A3, SF3B1, SF3B2, SF3B3, SF3B4, SF3B5, SFPQ, SGPL1, SHMT2, SLC1A3, SLC25A3, SLC27A2, SLC3A2, SLIRP, SLTM,
SMARCC1, SND1, SNRNP200, SNRNP70, SNRPA1, SNRPB2, SNRPC, SNRPD1, SNRPD2, SNRPD3, SNRPE, SNU13, SPATS2L, SREK1, SRP14, SRP9, SRPRA, SRPRB, SRSF1, SRSF11, SRSF2, SRSF3, SRSF4, SRSF5, SRSF6,
SRSF7, SSB, SSBP1, SSR4, STRAP, SUB1, SUPT5H, SYMPK, SYNCRIP, SYNE1, TAF15, TARDBP, TARS2, TCP1, TDRD5, TECR, TFAM, TFB2M, THBS1, THRAP3, TIA1, TIAL1, TJP1, TMEM109, TMEM214,
TMPO, TOP1, TOX4, TP53, TRIM25, TRIM28, TRIM29, TRMT112, TRMT6, TRMT61A, TSLIG3B, TSR1, TUBA4A, TUBB, TUFM, U2AF1, U2AF2, U2SURP, UBA52, UFL1, UHRF1, USP10, USP39, USP7, UTP14A,
UTP23, UTP3, XRCC1, XRCC5, XRCC6, XRN2, YARS2, YBX1, YBX3, YTHDF3, YWHAE, ZC3H11A, ZC3H15, ZC3H4, ZC3HAV1, ZCCHC3, ZCCHC8, ZFP91, ZFR, ZNF326, ZNF787
